# RBM10 human tf ARCHS4 coexpression

Organism: Homo sapiens
Source: Enrichr library ARCHS4 TFs Coexp
Set type: genes whose expression correlates most with the named gene across public RNA-seq samples
Resource: http://amp.pharm.mssm.edu/archs4

Genes (299):
ACIN1, AHCY, AKAP8L, AKT1, ALYREF, ANAPC2, ANKRD52, AP1B1, AP3D1, APH1A, ARFGAP1, ARHGDIA, ATAD3A, ATF4, ATN1, ATP13A1, ATXN2L, AXIN1, BAG6, BOP1, BSG, BTBD2, CABIN1, CAD, CAPN15,
CARM1, CCAR2, CDC34, CDC37, CDK11B, CDK16, CEP131, CHD4, CHERP, CHTF18, CHTF8, CIC, CIZ1, CLASRP, CLCN7, CLUH, CNOT3, CPSF1, CPSF7, CSK, CSNK1E, CSNK1G2, CTB-50L17.10, DAZAP1, DCAF15,
DDX54, DHX30, DHX34, DHX37, DHX38, DNM2, DOT1L, DUS1L, DVL2, DYNC2I2, EDC4, EEF1D, EEF1G, EEF2, EHMT2, EIF3B, EIF3C, EIF3G, EIF4G1, EIF4H, EIF5A, ELK1, EMD, EML3, ERF,
FARSA, FASTK, FBRS, FBRSL1, FBXL19, FKBP4, FUS, FZR1, GANAB, GATAD2A, GCN1, GIGYF1, GNB2, GPS1, GTF2H4, GTF3C1, H2AX, HCFC1, HDGF, HGS, HIRA, HNRNPAB, HNRNPL, HNRNPM, HNRNPUL1,
HNRNPUL2-BSCL2, HSF1, ILF3, IMPDH1, INCENP, INO80E, INPPL1, INTS1, INTS11, IPO4, IRAK1, IRF2BP1, KDM5C, KHSRP, KIFC1, KLHDC3, KLHL17, KMT2B, LDB1, LLGL1, LMF2, LMNB1, LMNB2, LRFN4, LRRC45,
LSM4, MAP2K2, MAZ, MBD3, MCM2, MCM3AP, MCM7, MED12, MED16, MED24, MED25, MEN1, MLLT1, MOGS, MRPS2, MTA1, MTA2, MTCH1, MYBBP1A, MYBL2, NACC1, NCAPD2, NCLN, NDOR1, NELFB,
NEURL4, NOC2L, NOP14, NUP188, NUP210, OGFR, PCED1A, PCNX3, PELP1, PES1, PFDN6, PFKL, PHB2, PIGQ, PKMYT1, PKN1, POLD1, POLE, POLG, POLRMT, POM121, POM121C, PPM1G, PPP5C, PPP6R1,
PRKCSH, PRMT1, PRPF19, PRPF6, PRPF8, PRR12, PRRC2A, PRRC2B, PSMD3, PTBP1, PTMS, PTOV1, PTPA, RAB1B, RAB35, RABL6, RAC3, RALY, RAVER1, RBM14, RBM42, RCC2, RECQL4, REPIN1, REXO1,
RHOT2, RNF126, RNF40, RPL18, RPL28, RPL7A, RPL8, RPS17, RPS2, RPS9, RPUSD1, RUSF1, SAFB, SART1, SBF1, SCAF1, SCAP, SCRIB, SCYL1, SDF4, SEC16A, SENP3, SEPTIN9, SETD1A, SF1,
SF3A1, SF3A2, SF3B2, SF3B4, SGTA, SH3GL1, SKIC2, SLC25A10, SLC25A6, SLC4A2, SMARCA4, SMARCB1, SMARCD1, SMARCD2, SMG5, SMPD4, SNAPC4, SND1, SNRNP200, SNRNP70, SNRPA, SNRPB, SPINDOC, SREBF2, SRRM2,
SRRT, SSRP1, STIP1, STRN4, SUPT5H, SUPT6H, SYMPK, SZRD1, TAB1, TAF15, TAF6, TAOK2, TCF3, TCOF1, TELO2, THOP1, TKT, TMEM250, TMEM259, TMUB1, TOMM40, TRABD, TRAF7, TRAP1, TRIM28,
TRMT2A, TTLL12, TUFM, UBA1, UBE2M, UBE2S, UBTF, UNC45A, UPF1, USP19, USP5, VARS1, WDR5, WDR6, WIZ, XAB2, XRCC3, YBX1, ZBTB12, ZC3H7B, ZNF316, ZNF598, ZNF768, ZNF787
